TERF1 (telomeric repeat binding factor 1)
Homo sapiens, ChEA3 tissue library, hematopoietic

Content: genes co-expressed with the factor in samples of this tissue

Co-expressed genes (300):
AL050303.12, ACTR3B, CYCSP28, OR6W1P, RP11-456J20.1, DSG3, PLAAT2, NCOA6, CYP2C56P, DCAF12L2, ZBTB8B, TACC2, SSTR2, OPRD1, HAMP, CA5A, ARPIN, SPIRE2, MGAT4C, PLA2G4C, SVOP, AC073065.3, RPL21P109, BCL2L14, FER1L4,
ZNF382, BMS1P19, NUGGC, RP11-1348G14.1, MOBP, FAM9B, SLC30A4, ADAMTS4, FGF13, TCF23, PIGR, RP11-286N22.8, MORN3, MOGAT3, MAPK8IP2, FBXO40, CCR4, XKR5, WTIP, PCDHB1, SCN3B, MYO15A, CDKL5, RBM22P2, ADAMTSL3,
PDE4C, C6orf132, EFCAB12, ITIH5, TFAP4, CTAGE15, RERG, RIMS2, SLC1A6, ZNF843, CYP2B7P, PRELP, SERBP1P3, TSPAN10, KCTD19, RPS6P20, USHBP1, ENDOV, TEKTL1, RP3-499B10.3, WDPCP, TLCD2, P2RX5-TAX1BP3, CHST12, FBLIM1,
AC019109.1, RP11-307A17.2, SLC35E3, DACT3, COL27A1, KCNG1, FBXO48, CNDP1, PCDHA4, TYRO3, KB-1980E6.2, PLEKHH2, DRAXIN, MPLKIP, LETM2, NKAP, KCNJ5, SLC29A4, SLC44A3-AS1, TRIM73, KCNH6, PZP, PTPN3, CYP4F8, CACNA1A,
ZNF554, CDH7, IYD, GALR1, CHST6, SH2D3A, NPFFR1, YWHAQP5, BMPR1A, KCNE4, CYP2B6, DOCK8-AS1, RP5-961K14.2, CYP27C1, RP11-229P13.2, HUNK, RFTN2, TMEM130, DRC3, POPDC1, ANKS4B, GLB1L3, ATCAY, TTC16, DENND2A,
ACTR3C, FBXO27, TMEM52B, PKD1L2, ABCB5, BCAS4, BCL2L15, MYPN, AL049794.1, HAP1, MYH7B, PDLIM3, ZBTB8A, MOCS3, AC074019.2, HES2, C3orf70, TOR1AIP2, ZC3H11D, HINFP, GHR, VSIG1, EML1, CFAP221, CYSLTR1,
AC016712.1, RND1, LRRC4C, GPR83, NR1I3, KCNJ6, CHST5, KCNB1, CPT1C, PLPP2, SYP, TEX9, MARVELD3, ADAMTS16, PHLPP2, HCAR1, SLC14A2, MAS1, CTRC, SCIN, GMFBP1, RP3-449O17.1, KLHL33, INTU, ADGRF1,
CACNB4, ZNF556, ZNF713, TRIM72, PDE6A, SCD5, DNAH7, MALL, TNFRSF9, PCDHA10, PHYHD1, CAMK2B, PLXNA3, RILPL1, ZNF969P, RP11-354K4.1, TTYH1, ZNF445, TIPE3, ALG14, DNAL1, PRSS27, DMWD, ZNF793, MYCBPAP,
CFAP107, GGT6, TCP11X1, ZNF19, NOS1, SLC51A, COLEC12, SRARP, KIR3DX1, MRPS17P1, FGF5, FARP1, RHBG, ZFP14, IGHVII-30-43, IDO2, DENND2C, RGS9, CYP1A2, PIF1, GRAMD4P3, CLCN2, C2orf92, SYTL2, AC025335.1,
MAST1, RP11-484L7.1, PRR19, SLC47A1, PROSER3, ANKS1B, ZNF716, CFAP74, OPA3, SLC60A2, SLC7A14, TTPA, DELEC1, LYRM7, ZC3H12D, RPL10P15, SHISA9, NPHP1, HSPA4L, RP11-270M14.1, PPP1R13B, SLITRK2, RP1-296G17.3, LINC03042, SAG,
CYP3A5, TMEM192, RP11-44D5.1, AC005086.3, FBXL2, CSPG4P12, RP11-382D8.5, ARHGAP28, C4orf36, KCNMB1, WFDC1, SDCCAG8, PRR27, GREB1, TFPI, SLC25A42, EPN2, NOTO, AL353662.1, A1BG, LINC02210, MPV17L, CREG2, IFT22, AP000866.1,
DAPK2, C15orf40, STPG1, C5AR2, CIMIP5, OTUD6A, TRIM16L, CATSPERB, SCRG1, SPATA6L, PCDHA9, GSDMB, CTD-2349B8.1, CA14, ACOXL, SPATA17, PPP5D1P, FUT2, LRRC27, WDR93, ADAM29, AP006285.1, AP006285.2, TRPV3, SLC25A45
